OGFOD3
Homo sapiens, miEAA, NPInter mature

microRNAs (21):
hsa-miR-326 hsa-miR-22-3p hsa-miR-551b-5p hsa-miR-320b hsa-miR-224-5p hsa-miR-551a hsa-miR-370-3p hsa-miR-130a-3p hsa-miR-127-5p hsa-miR-193b-3p hsa-miR-320d hsa-miR-23a-3p hsa-miR-4295 hsa-miR-23b-3p hsa-miR-149-3p hsa-miR-320c hsa-miR-490-3p hsa-miR-330-3p hsa-miR-4429 hsa-miR-493-5p hsa-miR-23c
